Relations of Homo sapiens BTBD3 in MSigDB transcription factor motif sets, through Pathway Commons

BTBD3 has its expression controlled by AHR; AR; ATP12A; CDC5L; CUX1; DBP; ESR1; ESRRA; FOXD1; FOXF2; FOXO4; GTF2A1; GTF2A2; HAND1; HIF1A; HNF1A; HNF4A; IL10; LEF1; NF1; NRF1; PAX3; PAX4; POU2F1; POU3F1.
BTBD3 has its expression controlled by PRRX2; REPIN1; RFX1; RORA; SMAD3; SP1; TCF3; TFAP4; TGIF1; VSX1; ZBTB18.